Organism: Homo sapiens
Source: miEAA, miRBase Seed family mature

microRNAs (1):
- hsa-miR-296-5p

microRNA set: GGGCCCC
